Disease: Fast acetylator due to N-acetyltransferase enzyme variant
Species: Homo sapiens
Database: DisGeNET, all sources
UMLS: C1827820
Class: Disease or Syndrome

Score 0.1 to 0.3 (1):
NAT2

Score below 0.1, mostly text-mined (16):
- GSTM1 (glutathione S-transferase mu 1)
- NAT1 (N-acetyltransferase 1)
- MTHFR (methylenetetrahydrofolate reductase)
- NQO1 (NAD(P)H quinone dehydrogenase 1)
- EGF (epidermal growth factor)
- EPHX1 (epoxide hydrolase 1)
- KRAS (KRas proto-oncogene, GTPase)
- MGMT (O-6-methylguanine-DNA methyltransferase)
- MTR (5-methyltetrahydrofolate-homocysteine methyltransferase)
- BRD2 (bromodomain containing 2)
- TP53 (tumor protein p53)
- TBPL1 (TATA-box binding protein like 1)
- VPS39 (VPS39 subunit of HOPS complex)
- NAA16 (N-alpha-acetyltransferase 16, NatA auxiliary subunit)
- SLC38A1 (solute carrier family 38 member 1)
- CRIP3 (cysteine rich protein 3)
